Organism: Arabidopsis thaliana
Source: Gene Ontology annotations
Aspect: biological process
Evidence codes: IMP mutant phenotype

Genes annotated directly (1):
- PGR7 (proton gradient regulation 7): acts upstream of or within, IMP PMID:22180625

GO term: positive regulation of heme biosynthetic process
Any process that activates or increases the frequency, rate or extent of the chemical reactions and pathways resulting in the formation of heme.
Identifier: GO:0070455
Synonyms: positive regulation of haem biosynthetic process; positive regulation of heme anabolism; positive regulation of heme biosynthesis; positive regulation of heme formation; positive regulation of heme synthesis; up regulation of heme biosynthetic process
Parent terms: is a regulation of heme biosynthetic process; is a positive regulation of tetrapyrrole biosynthetic process
Regulates: positively regulates heme biosynthetic process
